GO term: structural constituent of myelin sheath
Species: Sus scrofa
Database: Gene Ontology annotations
Description: The action of a molecule that contributes to the structural integrity of the myelin sheath of a nerve.
Identifier: GO:0019911
Parent terms: is a structural molecule activity
Aspect: molecular function
Evidence codes: IBA biological aspect of ancestor; IEA electronic annotation

Genes annotated directly (1):
- MBP (myelin basic protein): enables, IEA

Genes annotated directly: enables, IBA (8):
LOC100738720, MAL, LOC100521688, MALL, A0A8W4FNH7, GPM6B, PLLP, CMTM8
